Phenotype: normal RNA level during meiotic cell cycle
Species: Schizosaccharomyces pombe
Database: PomBase single-locus phenotype annotations
Description: A cell phenotype in which the amount of RNA measured in a cell during the meiotic cell cycle is normal (i.e. indistinguishable from wild type). Total RNA or a specific RNA, such as the mRNA transcribed from a gene of interest, may be affected.
Identifier: FYPO:0006976
Synonyms: normal cellular RNA level during meiotic cell cycle; normal transcript level during meiotic cell cycle
Parent terms: is a normal RNA level
Child terms with annotated genes: normal RNA level during meiosis (5); normal RNA level during cellular response to copper ion starvation during meiotic cell cycle (1)

Genes whose perturbation gives this phenotype (4):
- mamRNA: mamRNA(11-510)delta (partial_nucleotide_deletion, Not assayed or wild type, quantitative PCR) PMID:40185772; mamRNA-3'SSmut (nucleotide_mutation, Overexpression, quantitative PCR) PMID:40185772
- rep2 (transcriptional activator MBF subunit Rep2): rep2+ (wild_type, Overexpression, transcript expression level) PMID:14648198
- res1 (MBF transcription factor complex subunit Res1): res1delta (deletion, transcript expression level) PMID:14648198
- res2 (MBF transcription factor complex subunit Res2): res2+ (wild_type, Overexpression, transcript expression level) PMID:14648198

Further genes annotated to more specific terms (5):
- mei4 (DNA-binding forkhead transcription factor, meiotic Mei4)
- mug28 (RNA-binding protein Mug28, implicated in mRNA processing)
- cuf2 (Cu metalloregulatory transcription factor Cuf2)
- snR107
- apc14 (anaphase-promoting complex subunit Apc14)
